Relations of Saccharomyces cerevisiae FAR1 in curated interaction databases, through Pathway Commons

FAR1 interacts with ADH1 (IntAct) [PMID 16429126]; CCT8 (IntAct) [PMID 11805837]; CDC34 (BioGRID) [PMID 11080155]; CDC42 (IntAct/BioGRID) [PMID 9822386, 15020407]; CLN2 (IntAct/BioGRID) [PMID 8066461, 8395009, 9632750, 15200949, 20489023, 24909323]; CLN3 (BioGRID) [PMID 8395009, 24909323]; IMD3 (IntAct) [PMID 16429126]; LSM2 (IntAct/BioGRID) [PMID 10900456]; RAD1 (IntAct/BioGRID) [PMID 11805837]; SEC63 (IntAct) [PMID 19536198]; SSA1 (IntAct) [PMID 19536198]; SSA2 (IntAct) [PMID 16429126, 19536198].